Transcription factor: GRHL1 (grainyhead like transcription factor 1)
Species: Homo sapiens
Database: ChEA3 tissue library, retina
Content: genes co-expressed with the factor in samples of this tissue

Co-expressed genes (300):
RSPO1, NPL, SPINK5, XDH, CRYGB, CD209, RBP4, MARCO, CD163, TMPRSS4, FAT2, ZNF750, SYK, NIPAL2, IL18RAP, CERS3, MUC20, MS4A4A, LYVE1, ATL2, FOLR2, MRC1, THBS4, CAPN14, AGR2,
KIAA0040, TMPRSS11D, CRYBA1, MUC21, ABCA12, MDM4, NOD2, NOS1AP, BNIPL, MPZL2, SLA, GPLD1, AGL, APOBEC3A, CRYBA2, MIP, MTX3, SCEL, C6orf15, SCNN1G, PCK1, RGS2, GPR15LG, LAPTM5, GJA8,
RP11-380D15.2, LGSN, SAA2, YWHAEP7, MUC22, BFSP2, RP11-96J19.1, HCAR3, USP49, S100A9, TNS4, POF1B, AKAP13, TTC22, CBLC, GNA15, CRYGS, CHI3L2, S100A14, SYCP2L, ST14, NECTIN4, CRYBB3, FHDC1, CSTA,
SLC12A2, DSG3, CRYBA4, CRYBB2, MUC15, FAM20A, LIM2, ODR4, SGCD, CRYBB1, DOCK9, GPRIN3, TIAM2, PTGS2, SPRR2B, MMP3, UPK1B, KRT24, ALOX15B, IGHV1-45, RP11-511B23.4, CCL21, TTN, CALML5, TMEM114,
TP63, KRT5, LMX1B, COL17A1, OR7C1, APOD, TOMM20P2, LENEP, HCAR2, CRYGD, ELOVL2, TMEM100, STEAP4, BFSP1, OMD, MMP10, INSM2, FAM135B, KRT14, TEX14, KRT16P4, RP11-123J14.1, OR4A16, PROM2, CCDC141,
GNE, SAA1, LAD1, AQP7P5, SIGLEC12, LGALS7B, RP11-552J9.1, PCDHA9, UPK3BL1, GJB2, AL031664.1, FOXE3, CRNN, IRF4, RP11-244E17.1, DNM1P33, MMP27, DEFB4A, IRAK3, CLCA2, LPAR6, PAPOLG, OR4A12P, EHF, OVOL1,
P2RY14, YWHAEP3, SERPINB3, RAB39A, KCNS2, SPRR2D, ITPRIPL1, DEFB4B, RERG, ETNPPL, ADH7, EMILIN2, GJA3, KRT6B, RSPO4, BCAS1, IGHV3OR16-8, ST8SIA1, CEACAM5, IRF6, SPRR2A, YIPF4, SPRR3, PBX1, RP11-597M17.2,
SLC6A14, SOX1, CRCT1, FKBP5, FMO2, FABP5P7, SPRR1A, KRT6C, SPRR1B, SCUBE1, KRT6A, PLA2G2A, LY6D, TACSTD2, ENTPD1, UGT1A3, VGLL1, CAMP, EVPL, LMO3, AQP5, NDUFAF6, SLC22A23, RASSF6, CTC-518B2.8,
CHI3L1, HCLS1, CH17-212P11.5, CD4, HSD11B1, HCK, TEX15, SLC26A8, VPS54, ALOX5, GLCE, LONRF1, SPRR2E, CEACAM6, ZNF124, ZSCAN12, MYOC, TRAV8-4, PCDHA10, ITGA9, CALML3, DMRTA2, COX11P1, LGALS7, KLK8,
KRT16, IGHV4-55, KRT12, CDKAL1, MT1CP, TRBJ1-4, NOS2, SLC34A2, BNIP3P30, C7, ZNF970P, GGT6, MSR1, HCG22, EPHA10, POU5F1P7, RPS6KL1, IGHV3-65, PLEKHG7, MLANA, CH17-262H11.1, MIA3, SERPING1, BCL11A, CSRP2,
SULT2B1, FGFBP1, PRELP, FP325317.1, IL1RN, OLAH, MMS22L, CSF3, PCDHA3, F5, ZNF620, CLDN17, YAF2, ZNG1A, ADGRD1, PI3, MSH2, C1QB, HP, SIGLEC7, MS4A7, RP11-107C16.2, CRYGA, C1orf116, ZNF646P1,
SEC16B, CLCA4, HOPX, WDFY2, C10orf105, LYPD3, PLEKHA5, RP11-983C2.1, MAFB, CHL1, BOLA3P2, FILIP1, CLEC7A, ZNF451, CXCL17, FLVCR1, GJB6, AQP3, ADCY2, CCKAR, PRRG4, TMEM150C, DUSP22, RNASE6, RAB3GAP2
